# coenzyme Q depleted WBPhenotype:0001284

Organism: Caenorhabditis elegans
Source: WormEnrichr library Phenotypes WormBase 2018
Set type: genes associated with a phenotype

Genes (10):
clk-1, coq-1, coq-2, coq-3, coq-4, coq-5, coq-6, coq-8, sdha-1, tag-307
